# MIR854

Organism: Arabidopsis thaliana
Source: miEAA, miRBase Family precursor

microRNAs (5):
- ath-MIR854d
- ath-MIR854e
- ath-MIR854b
- ath-MIR854c
- ath-MIR854a
